# dCTP deaminase activity

Organism: Pseudomonas aeruginosa PAO1
Source: Gene Ontology annotations
Aspect: molecular function
Evidence codes: IBA biological aspect of ancestor; IEA electronic annotation

Catalysis of the reaction: dCTP + H2O + H+ = dUTP + NH4+.

Genes annotated directly (1):
- PA3480 (deoxycytidine triphosphate deaminase): enables, IEA; IBA

Identifier: GO:0008829
Parent terms: is a hydrolase activity, acting on carbon-nitrogen (but not peptide) bonds, in cyclic amidines; is a deaminase activity
